positive regulation of axon guidance
Caenorhabditis elegans, Gene Ontology annotations

Any process that activates or increases the frequency, rate or extent of axon guidance.

Identifier: GO:1902669
Synonyms: positive regulation of axon pathfinding; up regulation of axon guidance; up regulation of axon pathfinding; up-regulation of axon guidance; up-regulation of axon pathfinding; upregulation of axon guidance
Parent terms: is a positive regulation of neuron projection development; is a regulation of axon guidance
Regulates: positively regulates axon guidance
Child terms with annotated genes: positive regulation of anterior/posterior axon guidance (15); positive regulation of sensory neuron axon guidance (5)
Aspect: biological process
Evidence codes: IMP mutant phenotype

Genes annotated directly (2):
- mnm-2 (Zinc finger protein mnm-2): involved in, IMP PMID:17916347
- pxn-1 (Peroxidasin homolog pxn-1): involved in, IMP PMID:25475546; IMP PMID:26194821

Further genes annotated to more specific terms (15):
- cab-1 (Protein cab-1)
- lin-18 (Inactive tyrosine-protein kinase RYK)
- ida-1 (Receptor-type tyrosine-protein phosphatase-like ida-1)
- unc-6 (Netrin unc-6)
- rab-3 (Ras-related protein Rab-3)
- unc-64 (Syntaxin-1A homolog)
- mom-5 (Protein mom-5)
- mig-1 (Frizzled-4)
- nid-1 (Nidogen)
- egl-20 (Protein Wnt)
- aex-3 (MAP kinase-activating death domain protein)
- cwn-1 (Protein Wnt-1)
- unc-5 (Netrin receptor unc-5)
- unc-104 (Kinesin-like protein unc-104)
- unc-31 (Calcium-dependent secretion activator)
